Organism: Mus musculus
Source: CellMarker 2.0
Tissue: Heart
Condition: normal

Marker genes (4):
- Foxp3 (forkhead box P3): experiment (PMID 31661975, 32431172, 35222420)
- Ctla4 (cytotoxic T-lymphocyte-associated protein 4): experiment (PMID 31661975, 32431172)
- Cd4 (CD4 antigen): experiment (PMID 32431172)
- Tnfrsf18 (tumor necrosis factor receptor superfamily, member 18): experiment (PMID 31661975)

Cell type: Regulatory T(Treg) cell, Heart
Cell Ontology: CL:0000815
Papers: Single-Cell Sequencing of Mouse Heart Immune Infiltrate in Pressure Overload-Driven Heart Failure Reveals Extent of Immune Activation. Circulation 2019 (PMID 31661975) | Single-Cell RNA Sequencing to Dissect the Immunological Network of Autoimmune Myocarditis. Circulation 2020 (PMID 32431172) | Single-Cell RNA Sequencing Identifies Intra-Graft Population Heterogeneity in Acute Heart Allograft Rejection in Mouse. Frontiers in immunology 2022 (PMID 35222420)
